# Congenital heart disease

Organism: Homo sapiens
Source: Enrichr library DisGeNET
Set type: genes associated with a disease
Resource: https://www.disgenet.org

Genes (121):
- ABCC8 (ATP binding cassette subfamily C member 8)
- ABL1 (ABL proto-oncogene 1, non-receptor tyrosine kinase)
- ACTC1 (actin alpha cardiac muscle 1)
- ADAM9 (ADAM metallopeptidase domain 9)
- AHDC1 (AT-hook DNA binding motif containing 1)
- ALDH2 (aldehyde dehydrogenase 2 family member)
- ALG9 (ALG9 alpha-1,2-mannosyltransferase)
- ANKRD1 (ankyrin repeat domain 1)
- BCOR (BCL6 corepressor)
- BMPR2 (bone morphogenetic protein receptor type 2)
- BRAF (B-Raf proto-oncogene, serine/threonine kinase)
- CBS (cystathionine beta-synthase)
- CDKN2A (cyclin dependent kinase inhibitor 2A)
- CFC1 (cryptic, EGF-CFC family member 1)
- CHDH (choline dehydrogenase)
- CHRM3 (cholinergic receptor muscarinic 3)
- CITED2 (Cbp/p300 interacting transactivator with ED-rich tail 2)
- CRIPTO (cripto, EGF-CFC family member)
- CXCL12 (C-X-C motif chemokine ligand 12)
- CXCR4 (C-X-C motif chemokine receptor 4)
- DAND5 (DAN domain BMP antagonist family member 5)
- DGCR (DiGeorge syndrome chromosome region)
- DLC1 (DLC1 Rho GTPase activating protein)
- ECE1 (endothelin converting enzyme 1)
- EGR1 (early growth response 1)
- EIF2AK3 (eukaryotic translation initiation factor 2 alpha kinase 3)
- EPRS1 (glutamyl-prolyl-tRNA synthetase 1)
- ETS1 (ETS proto-oncogene 1, transcription factor)
- FANCA (FA complementation group A)
- FANCC (FA complementation group C)
- FANCD2 (FA complementation group D2)
- FANCE (FA complementation group E)
- FBN2 (fibrillin 2)
- FGF10 (fibroblast growth factor 10)
- FGFR2 (fibroblast growth factor receptor 2)
- FIGN (fidgetin, microtubule severing factor)
- FRAS1 (Fraser extracellular matrix complex subunit 1)
- FREM2 (FRAS1 related extracellular matrix 2)
- GALNT1 (polypeptide N-acetylgalactosaminyltransferase 1)
- GATA4 (GATA binding protein 4)
- GATA5 (GATA binding protein 5)
- GATA6 (GATA binding protein 6)
- GCK (glucokinase)
- GPT (glutamic--pyruvic transaminase)
- GRIP1 (glutamate receptor interacting protein 1)
- GRK2 (G protein-coupled receptor kinase 2)
- GSTT1 (glutathione S-transferase theta 1)
- HAND1 (heart and neural crest derivatives expressed 1)
- HAND2 (heart and neural crest derivatives expressed 2)
- HAS2 (hyaluronan synthase 2)
- HDAC3 (histone deacetylase 3)
- HEY2 (hes related family bHLH transcription factor with YRPW motif 2)
- HIC2 (HIC ZBTB transcriptional repressor 2)
- HPGDS (hematopoietic prostaglandin D synthase)
- INO80 (INO80 complex ATPase subunit)
- INS (insulin)
- IRX4 (iroquois homeobox 4)
- ISL1 (ISL LIM homeobox 1)
- KCNJ11 (potassium inwardly rectifying channel subfamily J member 11)
- KLHL3 (kelch like family member 3)
- LCN2 (lipocalin 2)
- LMBR1 (limb development membrane protein 1)
- LRP1B (LDL receptor related protein 1B)
- MED12 (mediator complex subunit 12)
- MEF2C (myocyte enhancer factor 2C)
- MID1 (midline 1)
- MIR138-1 (microRNA 138-1)
- MKKS (MKKS centrosomal shuttling protein)
- MSX1 (msh homeobox 1)
- MTHFR (methylenetetrahydrofolate reductase)
- MTR (5-methyltetrahydrofolate-homocysteine methyltransferase)
- MTRR (5-methyltetrahydrofolate-homocysteine methyltransferase reductase)
- MYOCD (myocardin)
- NKX2-5 (NK2 homeobox 5)
- NOTCH1 (notch receptor 1)
- NTRK3 (neurotrophic receptor tyrosine kinase 3)
- OFD1 (OFD1 centriole and centriolar satellite protein)
- PAH (phenylalanine hydroxylase)
- PDX1 (pancreatic and duodenal homeobox 1)
- PEX2 (peroxisomal biogenesis factor 2)
- PEX5 (peroxisomal biogenesis factor 5)
- PGF (placental growth factor)
- PHC1 (polyhomeotic homolog 1)
- PNN (pinin, desmosome associated protein)
- POU5F1 (POU class 5 homeobox 1)
- PROM1 (prominin 1)
- PTEN (phosphatase and tensin homolog)
- PTGDS (prostaglandin D2 synthase)
- PTGIR (prostaglandin I2 receptor)
- PTPN11 (protein tyrosine phosphatase non-receptor type 11)
- QRSL1 (glutaminyl-tRNA amidotransferase subunit QRSL1)
- RAD51C (RAD51 paralog C)
- RAF1 (Raf-1 proto-oncogene, serine/threonine kinase)
- RAI1 (retinoic acid induced 1)
- RECQL4 (RecQ like helicase 4)
- RUNX1T1 (RUNX1 partner transcriptional co-repressor 1)
- S100A4 (S100 calcium binding protein A4)
- SAI1 (suppression of anchorage independence 1)
- SCN5A (sodium voltage-gated channel alpha subunit 5)
- SFTPA1 (surfactant protein A1)
- SFTPA2 (surfactant protein A2)
- SFTPB (surfactant protein B)
- SMAD1 (SMAD family member 1)
- SMAD2 (SMAD family member 2)
- SMAD3 (SMAD family member 3)
- SMAD7 (SMAD family member 7)
- SMARCA4 (SWI/SNF related BAF chromatin remodeling complex subunit ATPase 4)
- SOD2 (superoxide dismutase 2)
- SOX9 (SRY-box transcription factor 9)
- SRPX (sushi repeat containing protein X-linked)
- STAT3 (signal transducer and activator of transcription 3)
- STX18-AS1 (STX18 antisense RNA 1 (head to head))
- SUMO1 (small ubiquitin like modifier 1)
- TBX1 (T-box transcription factor 1)
- TBX20 (T-box transcription factor 20)
- TBX5 (T-box transcription factor 5)
- TGFB1 (transforming growth factor beta 1)
- TWIST1 (twist family bHLH transcription factor 1)
- VEGFA (vascular endothelial growth factor A)
- ZFPM2 (zinc finger protein, FOG family member 2)
- ZIC3 (Zic family zinc finger 3)
